Organism: Homo sapiens
Source: Enrichr library ChEA 2022
Set type: target genes near binding peaks of a transcription factor in ChIP experiments
Resource: https://maayanlab.cloud/chea3/

Genes (1620):
SERPINB2, MGST3, CDC27, RRBP1, TMCO4, PPP3R1, KIF14, CRIP3, RNF181, ARHGAP21, NPTX2, CTH, BTBD8, PARD3B, KLHL24, BCHE, SFXN3, KHSRP, CCDC85B, ZFP37, RPL22, RALGPS2, KRT2, CGREF1, ROR1,
LGALS3, NDEL1, ART3, SEC23IP, ZDHHC8, ATP8A1, SH3GLB1, PNMA1, DCTN6, UBAC2, GALNT2, SCN8A, MYBPHL, FOS, CATSPERB, B4GALT5, HELZ, BCL7A, RCOR1, SACK1E, NUDT17, RHCG, ANTXR2, YAP1, CARNS1,
RNF103, SERINC4, TP53, SCGB1C1, NUP133, AKAP1, GABARAPL1, GMPR2, IGSF3, SGPL1, ELOVL1, SPIRE1, ACSM4, PDE1B, UQCRH, FNDC3A, ADPGK, KDM6A, LGMN, SYVN1, RNF121, KLRK1, CADM1, KDM5B, ZNF24,
AASDHPPT, COQ5, SIAH3, HIVEP2, SPTBN1, RPL14, CDS1, DNASE2B, SMAGP, TOM1L2, PMCH, BAZ2A, EHF, PPP1CC, NAA15, PTH, TOB1, IGF1, ATP9A, ERI3, RAD51AP2, HOXC8, MYC, COL2A1, SMAD9,
FURIN, GBP7, SLC36A1, GJA3, LAMC2, PLA2G2F, HOXC9, ZNF821, TMEM179B, NFKBIZ, OGT, RPP38, TMEM135, ZMYND10, ZP1, CHAD, SLC22A15, KCNH1, ASAH2B, WASF2, ZDHHC21, SIAH1, FOXI3, ZMIZ1, EBAG9,
LTA4H, SV2A, ARID5A, PM20D2, ELK3, PPM1H, TBCB, SEL1L, CYB5R3, BBS10, NIPSNAP3A, PSRC1, PRCD, TBC1D15, USPL1, KCNA3, RANBP3, GLUD1, SLC38A2, PLIN1, GRIA1, FRAT2, CDK17, DPH1, SLC25A33,
USP15, MYPN, PCTP, TLK1, LSM14B, THRAP3, NCSTN, RNF186, TCF7L2, RFX2, ATPAF1, ATF6, PDE9A, MSL1, EEF2K, RCAN2, CTNNA2, CLDN9, FBXL3, DYNC2H1, PRIM1, ATXN2, MED24, SNAPC4, LRP1B,
FASLG, CD247, SLC30A9, STRN, ZNF579, DNAH6, API5, GPR52, TBR1, TALDO1, PAWR, EBPL, RSBN1L, FSHB, KRT18, PARS2, NUP54, HIVEP1, ST6GALNAC5, NT5DC3, CA12, UBA5, DNAJA4, PRKAB1, TREM1,
DDIT4, FRRS1, PPP2R5A, SFTPA2, USP33, CASP7, BMP7, USP24, LZTFL1, CREB3L1, ZNF121, UBQLN3, AQP3, CALM1, ALCAM, PHACTR4, ANKDD1A, CLSTN1, CDC14A, PLA2G12B, NHSL3, KDM2A, EID2, MCHR1, CTDP1,
CTDSPL2, IMMP1L, NANP, ZNF624, XDH, RBM19, GRWD1, PPP1CB, RBMXL1, ZNF148, CCDC89, INSL5, FBRSL1, SFPQ, ALG14, RCC1, GLRX2, TGFB2, TTC7B, TCP11L1, UTS2, FBXO31, POLG, ABCD2, TSPAN15,
SLC2A13, KISS1, CRKL, JMJD7-PLA2G4B, ADIPOQ, RAB43, JMJD4, SMUG1, RRH, TMEM126B, FOXN3, SLC17A2, GTSF1L, SOX13, MNX1, BATF3, EIF3A, ECHDC1, LRRC36, PMVK, FAM170B, KCNJ11, TMSB10, KDM2B, TOR1AIP1,
PUSL1, GOLGA3, ELL, GBX2, PATL1, RND3, SF3A3, CHPF2, STC2, SCLY, TMEM50B, AEBP2, SETD7, ZNF518A, AMFR, DCAF8, UBXN2A, DDX19B, IFIT2, HNRNPR, GJA5, GLB1L3, ZNF644, ATP6V0B, TOMM40L,
LRTOMT, GPATCH2, FOXJ3, PKDCC, IVNS1ABP, RAMP1, SLC26A7, SLC2A5, SHC2, UBXN4, ASF1B, NRSN2, KRTAP3-2, STIM2, PIK3CA, KLC1, PNLIPRP1, PDE6C, ETAA1, UBXN10, ITFG2, GRHL1, CCNA2, GJB5, PEX2,
TTC13, SMAD1, PIWIL2, CRY1, RASL11A, NOSTRIN, ARHGEF37, RPLP2, UGDH, LIN52, NLK, RAB30, FANCI, PLEKHA5, NOM1, JMJD1C, BCOR, CRP, RAPGEFL1, PRKAA1, KMO, CTBS, SERBP1, RASGRF2, REEP3,
OR51F2, SSRP1, PRSS35, CDK2, ODAM, SLC61A1, PIP4K2A, BMF, PHYH, IMPG2, DCAF11, ESRP2, TFAP4, ME1, ACTR1B, CLDN8, PXMP2, ANP32E, PDE1A, ACAA2, EPN1, DYRK2, NR0B2, EPHX4, OR5M1,
SLC25A28, USP3, RPL21, GBP3, CD55, MXI1, CRYZ, CEPT1, KRT20, TSC22D1, TNFRSF19, ZNF638, ANAPC16, NIPAL1, MRI1, DCAKD, SYNCRIP, MCAT, KLHDC9, RAB26, TAF8, MALT1, TNPO1, CACYBP, FOXD1,
CEP164, GBF1, LYZ, TCP11L2, FAM168B, SASH3, CNNM1, SIK2, IL6ST, EIF4EBP2, RGS5, TMEM41B, AURKB, UPF1, CYP2R1, PPM1B, CDC16, INPP5K, WDR35, USP1, ITPKC, RGS16, TCL1A, NFATC4, IFI6,
S100A1, KIAA1217, ERCC6, ADAM30, MMACHC, PANK1, RRM2, SCUBE2, CABIN1, PRKCI, PIK3IP1, GLI3, BEST3, GAB3, VCF1, DFFB, RCC2, VPS4B, STEAP2, EPS8L2, BHLHE41, MND1, PLXNA2, RNASE6, GALNT5,
SENP6, WFDC11, TMEM177, VAMP3, SPG11, ZNF251, TESK2, PPM1A, SELENBP1, ZNF143, PPP2R3C, EGR2, TCTN3, DPAGT1, GNRH2, STIL, LEMD1, DLAT, LEKR1, EIF3F, PCMTD1, CCT3, SLC25A36, GMEB2, LRP3,
TPRG1L, RIOK3, PPP1R3C, SESN3, IKBKE, SH3D19, ALPL, VPS45, REXO1, TIE1, SREBF2, PLS3, SLAIN2, DYM, EFNA5, ARHGEF11, OTUD7B, TUBB, LMO1, GABRG2, POGK, RAB27B, URB2, ANKRD2, ASPN,
RNASE3, DLGAP5, HSPB3, SDR39U1, RUNDC1, RIN2, ZBTB41, ETV3, SNTB2, PPARD, PCDHGA5, GORAB, TTC39C, SUPT6H, CPN2, TMEM87A, GLYATL2, SP2, PSTK, B3GNT6, SMC3, KCNRG, PEX10, RPS9, GDAP2,
RMI1, HSD17B13, EIF2B5, SYNPO2, FEM1B, TBC1D2, LPXN, RPL18, CKAP2, SIK3, VWCE, CMPK1, ME3, CHD6, SAFB, PPP2R2D, ZNF695, KIAA0319L, MAX, CELA2A, TSPAN8, CNOT6L, ARHGEF2, MRPL17, CKS1B,
ZNF700, ALDH18A1, SMAD7, ITPRIP, PSMD3, TBK1, ZDHHC1, TMEM167B, RPP30, GNPTAB, SYNPO, NEURL2, RPS6KA6, FMO4, DDX24, RAVER1, SPINK5, SLC11A2, RTN3, KCNK1, PXK, ANO2, BAHCC1, NAV3, PZP,
AP4E1, NCF2, ANK2, HEPN1, CDC123, PFKL, PTPRE, FOXN1, LRRC52, KCMF1, SLC26A3, FDPS, FDX1, DPY19L3, DSTYK, OPTN, CLK2, PRR15L, RRP15, TMEM106B, MEF2D, BBX, RPL38, GRB7, TUBGCP6,
ZNF250, OR4S1, EVC2, UBE2Q1, ISOC1, SNX10, DLG2, CCDC85C, JTB, ANKRD42, PCK2, MRPS21, PPP4R1, UBE4B, CLCA1, DENND4A, CLOCK, HBA1, ZC3H12C, NUDC, JUNB, ADCY10, C8A, LMO4, KSR1,
GPR160, PSAP, METTL3, EFCAB7, HAT1, SGPP1, FAM161A, YTHDF1, MLXIP, SRP54, PSMD9, DGAT2L6, SEC62, DGKD, TFAP2E, PDE8A, CD59, TOM1L1, DCK, QSER1, DENND1B, CYP7A1, SHMT2, GADD45G, ATG2A,
CTDSPL, SEC14L5, FBXO42, KIAA1191, EI24, LIMA1, CALCOCO1, RBM39, NPEPL1, SLC2A3, OR8K3, PRDX3, ZFP64, TMEM117, PSEN2, SPTBN2, TLE3, MAPRE2, TEP1, PALLD, PHF21A, IL6, PARD6G, S100A11, KLF7,
RAPGEF3, HPS6, ZNF610, HBS1L, LRRC1, TAF10, C8B, ATP1B1, AKAP5, ALDH9A1, RORA, IDH2, NEDD9, PKP4, XRN2, CNR2, SLC4A8, ANGPTL3, OPRK1, NUP210L, SLC9A1, HIGD2B, CYTH3, PALMD, DACT3,
STAT1, SST, ZNF18, TMCC2, GBA3, DECR1, ZMPSTE24, KLHL27, FCGR2A, ASB14, DHRS7, PRDX4, GLT8D2, ARL5C, IMP3, BTG1, ELF1, TP53INP2, SRCAP, TMC3, LRIG2, EXOSC10, NUP98, AGPS, EPHA1,
KIAA0513, THAP8, DIABLO, ROPN1B, POMP, TRIM3, ZFAND6, GGPS1, PTGR2, GOLGA4, ADRB1, FAM117B, KRTAP5-7, WDR37, OGFOD1, ZC3H10, INPPL1, ODF2L, CD200R1L, BAG3, SPAG5, SLC22A23, DDX3X, ACBD5, TOM1,
HNRNPA2B1, SLC41A1, HIBCH, ST6GALNAC6, FSIP1, THAP4, ZZZ3, SDR9C7, ELOVL6, NFXL1, PBX1, SESN1, AGAP5, MPHOSPH6, SCAMP1, ARNT, PFKFB4, P2RY6, CSGALNACT2, MAP4K4, RBM34, AMBP, FABP5, MAP3K8, ZNF274,
FANK1, DTWD2, KCND3, RAD51C, DAGLB, ZNF503, LHX4, TMEM39B, ZNRF3, SOS2, RDX, SF1, TTC9C, TAF1B, CDHR1, CTNNA3, SMG5, GUK1, TRIP13, OR6C75, TM4SF1, ARID1B, RBBP5, RND1, SKIL,
MMP10, BICD1, ZNF362, RPF1, INSR, BCL10, MAP2, TM2D1, S100A13, PIGV, RHPN2, SPP2, OTUD4, AQP8, HP1BP3, MYH9, YARS2, DERA, TANK, TPBG, TRAPPC3, RAPGEF4, FLVCR1, TMC6, RHOT1,
TSTD2, FBXO7, NXPH2, OR51E1, TMEM59, ABCC11, SLC25A16, TDRKH, THYN1, CCDC110, TTC24, TAPT1, OSBP2, WNT5A, CCDC97, SIN3A, LRP6, STK40, ATF4, PLA2G2A, LDHA, ZNF511, NIN, CDIPT, DHCR24,
NOC2L, DUSP4, IFIH1, INTS7, WDR89, DDX6, NUMA1, P4HA3, POU2F1, CFAP144, CTTN, BCL2, TMPRSS11B, C1QTNF6, CCDC14, PLCB4, MLPH, LRP2, POLR1D, TNNT2, XPOT, CNN3, TRPM7, GSTO1, ZNF670,
ABCC2, ZNF573, CUL2, MPP7, ZNF233, CACNB2, PIGK, DCAF6, OR8G5, ELAC2, LONP1, TMCC3, DOCK7, PPIH, KIFAP3, USP10, ASPA, PTPRQ, OCEL1, RAD54L, ABAT, S100P, ST3GAL3, CXXC1, DMAP1,
AHNAK, FAM174B, CENPE, TIA1, DGKE, BATF, OTUD6A, CIB1, ABHD10, MAT1A, PRKCZ, ILF2, KPNA6, MAPK1IP1L, PIP5K1A, BCL9, GCLC, CASP9, RFX5, HDHD2, COL13A1, PTPRO, SLC39A1, CEP250, ABHD2,
CMTM3, CPEB3, APOA1, RSBN1, ARID5B, PTPRB, CEP152, TRPM1, FOXD3, AFF3, PHGR1, RNASEL, BCL7C, PTPRU, FOSB, FGG, BRD4, KRT4, ATOH7, SPCS2, SLCO1A2, NSUN6, PCNT, PHC2, QTGAL,
RAB35, USP6NL, SH3BP5L, TOMM20L, WEE1, SLC35A1, INO80, ACMSD, GSDMA, SRRM1, SLC7A8, VAT1L, BARD1, PRPH2, SPIC, HYI, VPS35, GDNF, SLC25A44, KIRREL3, NR5A2, PRRG4, ANGEL2, IER5L, LARP4,
PUM1, PEX5, GOLT1A, ID2, MPZL2, ID3, CEP70, ABCB10, ZNF764, SIRT1, DSN1, SSU72, TRIM5, MOV10, EPB41, MAGEC1, FOXA2, IFI27L2, XPR1, LRP5, ZNF398, TRIM68, ATP6V1D, FCRL2, CTCF,
CPOX, TIPE2, FUZ, SPAST, MBOAT2, ABCF1, ZFP90, RBP3, P4HTM, KPNA3, HSPB1, ZNF26, TATDN3, ERC1, GPR176, HOXB2, TSPAN5, NUAK2, ESYT1, UBE2K, SPRY1, HEYL, CDK2AP2, TXLNA, ERRFI1,
LGALS8, FOXA1, GUCA2A, TAF13, VSIG2, RFT1, HERPUD1, CCDC18, SMAD2, TFRC, DIP2C, PDS5B, REP15, HOXB13, DAPK3, RNF187, FZD8, SPAG16, VAPA, USP30, POGZ, PLK4, RRS1, CDK8, STMN1,
LRP1, MAPK6, APPL1, NOL9, ZNF410, HOXD12, PNKP, KIF1B, MTHFR, TARS2, SEC22B, CCDC6, LY75, SLC35F2, KDM3A, TDRD1, EGLN1, PIWIL1, WDR13, CLDN25, NIPAL2, IARS2, TFAM, ASCL4, HDAC1,
PMP22, REST, UBE3C, NPR1, LRIT2, TXNRD1, ZNF487, RSF1, PIK3AP1, KCNJ1, PIGC, RANBP10, MYOZ1, SLC16A14, PTPRH, SPOP, RNF157, NPTN, TACR3, LONRF2, ENC1, ZSCAN20, BOLA1, MRFAP1, FAAH,
NEBL, SLC13A2, NAV2, HAS3, GNG12, VPS72, BACE2, PPIP5K2, VCL, ALPK3, ZNF22, ACVR1, USP54, TMBIM6, EEIG2, EDEM1, SPTY2D1, SPATA6, SP1, GGTA1, CLDN4, MYOC, PRCC, COL25A1, ARFGAP2,
TCF4, CD46, WWC2, BHLHE40, PUM2, WWP1, DCPS, MUC15, F11R, AXIN1, TMEM123, SCNM1, PSMA3, IRF6, FAT1, CCDC90B, ATP13A4, MAGOH, NUMB, STOX1, CPSF6, BCL2L11, TGOLN2, NET1, SPG7,
EXOC7, CUEDC1, CDCA8, NDFIP1, OR5K2, PGD, DNM1L, FNBP4, COMMD3, EVI5L, SSBP3, CR1L, ZBED11, DNAJC1, SYT4, HUNK, PPP1R3E, PLK3, CDKN2AIP, LRRC8C, SERGEF, PARK7, APOBEC4, HYAL3, CCK,
TAF12, RIPK1, TPCN1, MTOR, MT2A, NARS2, RASGEF1B, SAP30, ENO1, SLCO3A1, PHC1, LATS1, PRTG, DISP1, KLHL2, SNX7, RPH3AL, B3GALNT2, C1QTNF9, TSN, ZNF736, ELF5, UQCR11, RPL5, NIPAL3,
RPAIN, DDB2, STX2, SLC25A3, OSBPL11, GARNL3, PTPRR, CSAD, UBE2G1, SLCO5A1, CRCT1, SEMG2, CLN5, KRAS, RNF138, DMXL1, DCAF13, ZMYND19, GPRC5C, TIFA, FNBP1L, DCLK2, HSF1, JAKMIP1, MAN2A2,
TMEM52, MKX, MCOLN3, SRD5A3, ZDHHC16, PSMB4, BSDC1, TTC33, UBFD1, HSPD1, IL1R1, RAB5B, KLHL21, JUND, ZBTB40, NSFL1C, NUP214, UCK2, AP3S1, RGS2, RAB4A, DAP3, SYNJ2BP, CYTH1, PALM,
MTIF3, CDC73, OR4K2, F2, DHRS3, PSMD7, VANGL1, SNRNP40, KRTAP9-9, CRYM, CASP4, SLC16A1, ENDOD1, TMEM222, RASSF10, IDH3A, SOS1, VPS13D, VAMP4, NLN, SETD5, PRKD1, PDE11A, PRPF19, YOD1,
HLCS, CBR3, FBN1, TRIM8, GON4L, RBMS1, RNASE2, MR1, IFT20, CPD, ELMOD2, KLHL23, MAP2K3, CORO1C, IL12A, TCTN2, STARD5, BAIAP2, SUPV3L1, HTR1A, ARL14, SMAD3, ALKBH5, WDR27, RANBP3L,
CXCR6, MSTO1, TSLIG3C, EFR3B, PLN, HOOK1, FBXO28, DDX21, BTN2A2, TSLIG1, PHIP, SLC22A10, SPC24, RDH12, CTDSP2, FAM107A, OLFML2B, WARS2, ZNF678, ST6GALNAC1, MED19, LPCAT3, ANKRD36B, OR6N2, TSLIG3B,
STX6, STOML1, JAG1, DUSP14, KLHL7, TAS2R42, ARHGAP30, IRF1, ZDHHC17, AMN1, KCNIP4, DNMBP, EFNA1, FAF1, DET1, ESYT2, RAB20, NUF2, ARL5B, ADO, GBP1, ZFP36L1, AIDA, ZDHHC2, PGM2L1,
MATN2, OR52R1, WDTC1, PTPMT1, HMCN1, SLC29A3, STX3, RAB3GAP1, NEK9, LUC7L3, RNF111, IFIT1, NMT2, PRPF3, CBX2, PSMB5, HOMEZ, TMEM45A, PSMA1, RABEP2, NCOR1, BTF3L4, OSBP, NAB2, SCP2,
BBS4, VPS37C, TLR1, TMEM205, B3GALNT1, SMARCB1, GPAM, CCRL2, SLC25A24, PBLD, REG4, EDN2, WDR74, MYL6B, RCAN3, HELQ, GSTP1, STX5, EXPH5, XIRP1, TELO2, MMAB, KLF5, AGTRAP, CISD1,
COL17A1, LIMK2, ZNF652, GTF2B, LDLRAD1, SNX11, GMEB1, C1QBP, MANBA, RARG, PGM2, CD44, KIF13A, ZSCAN2, ANKRD9, PDCD2L, RNF212, DCDC1, NUDT16L1, ZNF846, ELK4, EFNA4, PARL, ZG16B, CCDC9,
RPE65, HEPACAM2, NIPSNAP3B, GGA2, VPS53, PKP1, LENEP, RCOR3, PHLDA1, UBE2D1, ANXA9, CD74, ERN1, GNB1, FCRLB, NEDD4, DDI2, UNC5B, SORT1, SLC25A45, BCL2L13, DR1, NRAS, TM9SF3, SMPDL3B,
SBF2, CNGA3, HEXIM1, COBLL1, SFT2D3, ANK3, PTHLH, GCKR, AURKAIP1, THRB, PHLPP1, PACSIN3, MFN2, ARL3, DBT, SEPHS1, PRKAR2B, PPP3CB, E2F6, UTP20, TACSTD2, CAB39, MARK1, POLR3GL, AHCY,
OTUD1, CWC15, COQ10B, RUFY2, MKNK2, RPSA, CHST10, TSG101, PIF1, MED26, DNAJC12, OMA1, BAIAP2L1, BUB3, NEK6, MADD, PPIB, RNF43, TRDMT1, PPRC1, ETFA, CEP350, IGHMBP2, CTTNBP2NL, HTR3B,
RPS6KB2, TP53I11, ABCD4, STAU1, ATF7IP, NAA30, NR1D2, DNAJB4, FAM117A, GAK, PNLIPRP3, CHRM3, BFSP1, FOXB1, MTPAP, LDLR, UBB, DNAJC22, PARM1, BMS1, MTF2, GPX7, MED25, ACBD6, SECTM1,
TRNAU1AP, CNTROB, HHAT, YLPM1, WASF3, AMBRA1, TSPAN14, APLNR, LRP10, SERTAD3, SUMF1, METTL14, CCDC43, BACE1, RERE, ASH1L, VWC2L, BCAP29, PIAS2, HBE1, P2RY13, MGMT, CTSD, PSME4, SASS6,
ING4, CDKN1B, DDX27, CRTC2, TRIM44, COL16A1, NEK7, NADSYN1, AHDC1, NMI, ATP11B, ZNHIT6, CANX, FCGBP, SMARCC1, KREMEN1, FAABTP, EDDM3A, WDFY2, MXD1, GXYLT1, ZNF561, PLCXD2, BIRC2, ATP1B3,
TAOK3, CSDE1, OR51B6, PDE4DIP, TBC1D14, PDE3B, TBC1D21, MMP27, ANXA7, CEP290, KAT2B, SFMBT1, FAM168A, NAA40, MTHFS, POLR3K, RPS8, TM7SF3, SVOPL, RANGAP1, DPP4, ZIC2, GAPDH, MINK1, ZNF341,
DTNB, LMO7, RAD23B, MATR3, ZBTB25, RRM1, SPOPL, FAM53B, ARHGEF12, CUL5, TTC8, PRSS41, CDKN2C, LMAN1L, MARCKS, HBG2, SYDE2, RAB2B, CUBN, TBL1XR1

Gene list: FOXA1 26743006 Chip-Seq LNCaP-abl Human
Study: PMID:26743006
